UBXN7-AS1
Homo sapiens, Enrichr library lncHUB lncRNA Co-Expression

Set type: genes whose expression correlates most with the named gene across public RNA-seq samples
Resource: https://amp.pharm.mssm.edu/lnchub/

Genes (100):
- ACAP2 (ArfGAP with coiled-coil, ankyrin repeat and PH domains 2)
- ALG10 (ALG10 alpha-1,2-glucosyltransferase)
- ANAPC1 (anaphase promoting complex subunit 1)
- ANKRD11 (ankyrin repeat domain 11)
- ANKRD17 (ankyrin repeat domain 17)
- ARID1A (AT-rich interaction domain 1A)
- ASXL2 (ASXL transcriptional regulator 2)
- ATR (ATR checkpoint kinase)
- ATXN2L (ataxin 2 like)
- B3GALNT2 (beta-1,3-N-acetylgalactosaminyltransferase 2)
- BLTP3A (bridge-like lipid transfer protein family member 3A)
- CASTOR2 (cytosolic arginine sensor for mTORC1 subunit 2)
- CLSPN (claspin)
- CNOT1 (CCR4-NOT transcription complex subunit 1)
- CREBBP (CREB binding lysine acetyltransferase)
- CSNK1G1 (casein kinase 1 gamma 1)
- CSNK2A3 (casein kinase 2 alpha 3)
- DCAF17 (DDB1 and CUL4 associated factor 17)
- DHX36 (DEAH-box helicase 36)
- DIP2B (DIP2 acetate--CoA ligase B (putative))
- DLG1 (discs large MAGUK scaffold protein 1)
- DVL3 (dishevelled segment polarity protein 3)
- ECT2 (epithelial cell transforming 2)
- EIF4G1 (eukaryotic translation initiation factor 4 gamma 1)
- ELF4 (E74 like ETS transcription factor 4)
- EP300 (EP300 lysine acetyltransferase)
- EP400 (E1A binding protein p400)
- FBXL18 (F-box and leucine rich repeat protein 18)
- FOXO3B (forkhead box O3B)
- FYTTD1 (forty-two-three domain containing 1)
- GMPS (guanosine monophosphate synthase)
- GNL3L (G protein nucleolar 3 like)
- GPATCH8 (G-patch domain containing 8)
- GSK3B (glycogen synthase kinase 3 beta)
- HASPIN (histone H3 associated protein kinase)
- HCFC1 (host cell factor C1)
- HUWE1 (HECT, UBA and WWE domain containing E3 ubiquitin protein ligase 1)
- INCENP (inner centromere protein)
- INVS (inversin)
- KIF20B (kinesin family member 20B)
- KLHL11 (kelch like family member 11)
- KMT2D (lysine methyltransferase 2D)
- KPNA4 (karyopherin subunit alpha 4)
- LIN54 (lin-54 DREAM MuvB core complex component)
- LRCH3 (leucine rich repeats and calponin homology domain containing 3)
- LRRC58 (leucine rich repeat containing 58)
- MIDEAS (mitotic deacetylase associated SANT domain protein)
- MKI67 (marker of proliferation Ki-67)
- NSUN3 (NOP2/Sun RNA methyltransferase 3)
- NUP153 (nucleoporin 153)
- NUP188 (nucleoporin 188)
- NUP205 (nucleoporin 205)
- NUP98 (nucleoporin 98 and 96 precursor)
- OPA1 (OPA1 mitochondrial dynamin like GTPase)
- PAK2 (p21 (RAC1) activated kinase 2)
- PATL1 (PAT1 homolog 1, processing body mRNA decay factor)
- PCYT1A (phosphate cytidylyltransferase 1A, choline)
- PIK3R4 (phosphoinositide-3-kinase regulatory subunit 4)
- PLEC (plectin)
- POLQ (DNA polymerase theta)
- POMK (protein O-mannose kinase)
- PRDM10 (PR/SET domain 10)
- PRPF8 (pre-mRNA processing factor 8)
- PUM1 (pumilio RNA binding family member 1)
- RBM14 (RNA binding motif protein 14)
- RBM15 (RNA binding motif protein 15)
- RC3H2 (ring finger and CCCH-type domains 2)
- RFX7 (regulatory factor X7)
- RNF111 (ring finger protein 111)
- RNF168 (ring finger protein 168)
- RREB1 (ras responsive element binding protein 1)
- SAP130 (Sin3A associated protein 130)
- SENP1 (SUMO specific peptidase 1)
- SENP5 (SUMO specific peptidase 5)
- SETD1B (SET domain containing 1B, histone lysine methyltransferase)
- SMC4 (structural maintenance of chromosomes 4)
- SP2 (Sp2 transcription factor)
- SPEN (spen family transcriptional repressor)
- SRCAP (Snf2 related CREBBP activator protein)
- STRN (striatin)
- TAF2 (TATA-box binding protein associated factor 2)
- TBCCD1 (TBCC domain containing 1)
- TCF20 (transcription factor 20)
- TET3 (tet methylcytosine dioxygenase 3)
- TEX22 (testis expressed 22)
- TMEM185B (transmembrane protein 185B)
- TMPPE (transmembrane protein with metallophosphoesterase domain)
- TOPBP1 (DNA topoisomerase II binding protein 1)
- UBXN7 (UBX domain protein 7)
- USF3 (upstream transcription factor family member 3)
- USP42 (ubiquitin specific peptidase 42)
- WASF2 (WASP family member 2)
- ZBTB11 (zinc finger and BTB domain containing 11)
- ZC3HAV1L (ZC3HAV1 like)
- ZFP64 (ZFP64 zinc finger protein)
- ZFP91-CNTF (ZFP91-CNTF readthrough (NMD candidate))
- ZNF142 (zinc finger protein 142)
- ZNF280C (zinc finger protein 280C)
- ZNF805 (zinc finger protein 805)
- ZXDC (ZXD family zinc finger C)
